Organism: Drosophila melanogaster
Source: FlyEnrichr library GO Biological Process GeneRIF Predicted zscore
Set type: genes predicted for the term from their co-expression with genes already linked to it

Genes (30):
ADD1 AGO1 alpha-Cat Cap-H2 chm CtBP DCP2 disp Delta dlp EcR ed Eph Ephrin fz Inx2 kug MED24 N Nipped-A PlexA PlexB Psi psq Ptp69D
shg sl Tollo Utx Wnt5

Gene list: protein kinase C signaling (GO:0070528)
